Organism: Homo sapiens
Source: Enrichr library Virus-Host PPI P-HIPSTer 2020
Set type: human proteins that interact, or are predicted to interact, with a virus or viral protein
Resource: http://phipster.org/

Genes (15):
- YWHAE (tyrosine 3-monooxygenase/tryptophan 5-monooxygenase activation protein epsilon)
- YWHAZ (tyrosine 3-monooxygenase/tryptophan 5-monooxygenase activation protein zeta)
- YWHAB (tyrosine 3-monooxygenase/tryptophan 5-monooxygenase activation protein beta)
- SFN (stratifin)
- YWHAG (tyrosine 3-monooxygenase/tryptophan 5-monooxygenase activation protein gamma)
- STAT3 (signal transducer and activator of transcription 3)
- GRB2 (growth factor receptor bound protein 2)
- LILRB1 (leukocyte immunoglobulin like receptor B1)
- CD8A (CD8 subunit alpha)
- ARHGEF4 (Rho guanine nucleotide exchange factor 4)
- STAT1 (signal transducer and activator of transcription 1)
- SRC (SRC proto-oncogene, non-receptor tyrosine kinase)
- YWHAQ (tyrosine 3-monooxygenase/tryptophan 5-monooxygenase activation protein theta)
- YWHAH (tyrosine 3-monooxygenase/tryptophan 5-monooxygenase activation protein eta)
- PFAS (phosphoribosylformylglycinamidine synthase)

Set: Coxsackievirus A22 2a
